Organism: Canis lupus familiaris
Source: Gene Ontology annotations
Aspect: molecular function
Evidence codes: IBA biological aspect of ancestor; IEA electronic annotation

Genes annotated directly (2):
- GALNT13: enables, IEA
- GALNT14: enables, IEA

Genes annotated directly: enables, IEA; IBA (12):
GALNT10, GALNT11, GALNT12, GALNT15, GALNT16, GALNT17, GALNT2, GALNT3, GALNT6, GALNT9, GALNTL6, LOC102152620

Genes annotated directly: enables, IBA; IEA (4):
GALNT1 GALNT18 GALNT5 GALNT8

GO term: polypeptide N-acetylgalactosaminyltransferase activity
Catalysis of the reaction: UDP-N-acetyl-D-galactosamine + polypeptide = UDP + N-acetyl-D-galactosaminyl-polypeptide. This reaction is the modification of serine or threonine residues in polypeptide chains by the transfer of a N-acetylgalactose from UDP-N-acetylgalactose to the hydroxyl group of the amino acid; it is the first step in O-glycan biosynthesis.
Identifier: GO:0004653
Parent terms: is a acetylgalactosaminyltransferase activity; is a catalytic activity, acting on a protein
